Organism: Canis lupus familiaris
Source: Gene Ontology annotations
Aspect: biological process
Evidence codes: IBA biological aspect of ancestor; IEA electronic annotation

Genes annotated directly (3):
- CD1A8 (CD1a8 protein): involved in, IEA
- CD1D (CD1d molecule): involved in, IBA; IEA
- CD1B (CD1b molecule): involved in, IEA

GO term: antigen processing and presentation, exogenous lipid antigen via MHC class Ib
The process in which an antigen-presenting cell expresses lipid antigen of exogenous origin in association with an MHC class Ib protein complex on its cell surface. Class Ib here refers to non-classical class I molecules, such as those of the CD1 family.
Identifier: GO:0048007
Synonyms: antigen presentation, exogenous peptide antigen; exogenous lipid antigen processing and presentation via MHC class Ib
Parent terms: is a antigen processing and presentation of exogenous antigen; is a antigen processing and presentation of lipid antigen via MHC class Ib
